Relations of Homo sapiens PNMA5 in MSigDB transcription factor motif sets, through Pathway Commons

PNMA5 has its expression controlled by TCF3; ZEB1.